Organism: Homo sapiens
Source: Harmonizome dataset Allen Brain Atlas Prenatal Human Brain Tissue Gene Expression Profiles
Set type: tissue
Association: gene-tissue associations by differential expression of gene across tissues
Measurement: gene expression by microarray

High expression (1417):
OR10J5, KRTAP12-4, KRT74, RAB25, ACTRT2, PURA, SYNJ2BP, ATAD3A, OR1F1, PPTC7, CDK11A, PUDP, ARID3A, MAP4K1, TAPT1-AS1, DISP3, CLCNKB, PLN, ATG10, SETSIP, MRGBP, KCNQ1OT1, MRGPRG-AS1, DPPA2, UGT2B28,
TMEM92, CT45A1, IL22RA2, CADM4, TRIM44, PDZK1, MACC1, VN1R1, SRPX2, PTPN11, MAGI3, IFI44L, RHD, CTAGE10P, TCEANC2, ASZ1, KRTAP3-3, PTPN7, XDH, CT45A6, MAX, CIRSR, CDK11B, OR10G4, ZNF260,
C3orf52, TSR2, WWC2-AS2, LINC00671, HFE, UGT2B7, FAM120AOS, TENT5C, ACTA2, H3-3B, TRIM56, SVEP1, DPT, CES1, PDE6A, FHL5, LGALS2, GABRQ, PF4, PGS1, TFPI2, ITLN1, POM121L9P, RLN3, FZD6,
FLT1, ITIH2, DLC1, IGIP, CCDC190, LNPEP, MYOZ3, MS4A6A, KNCN, CDC26, ACTG2, COBLL1, CD46, HTATSF1, MYH13, KYNU, ALDH1A1, FOS, TRPM7, FMOD, TGFB3, EHF, MARCO, UTF1, CTHRC1,
ESF1, SLC6A3, CFB, WDR53, GOLGA6L5P, GOLGA8J, COL1A2, TRABD2A, CYP1B1, SLC25A37, TRIM41, TAGLN, LPAR6, ODAD4, MTRES1, GTSF1, COL13A1, LOC729915, RAB21, ITCH, NFKBIB, KCNN4, GYPA, SH3BGRL, PGA3,
CCL19, ROR1, OMD, PPBP, PWAR5, LTB, LOC100190986, TNS3, LUC7L3, CLEC10A, CNN1, RAB40A, DCX, DCAF12, C1QTNF7, CASP12, RNF216P1, ZNF326, CD163, HBA1, KRT1, RPP14, RBMS2, FAM3D, HEMGN,
ABCC13, U2AF1, CHMP4C, TMEM272, GIMAP7, NOSTRIN, VSTM2A, UGT2B11, SLC6A2, ITM2A, CCL14, FRMPD1, NKAP, CPZ, MTIF3, CCN4, KDR, JAML, FOSB, LINC00847, H3C15, LINC01120, HBB, COL15A1, PCOLCE,
TWIST1, SULT1E1, PKN2, FAM107A, LYVE1, ARHGEF35, ALAS2, HMGB4, MYOC, TWIST2, EMCN, SAP18, CAVIN2, DEFB1, CCR7, GBP2, WDR86-AS1, MYO3B, UGT2B17, RBP7, COL18A1, SULT1C2, EDN3, FN1, GYPB,
NET1, PROCR, GXYLT1, UCMA, RSPH3, DDR2, CRISP1, TUBB1, PAGE2B, GPIHBP1, CCDC178, EPB42, SYDE2, GP1BA, OGN, TRABD2B, ALDH18A1, ADAM12, DPEP3, SERPIND1, ZNF563, CD28, DIPK2B, HBD, PIEZO1,
ARSI, ERBB4, RRP15, NXF2, HBBP1, CDX4, F13A1, FAT1, SLC22A6, H19, MUSTN1, CWC15, FAM228A, CEBPG, EGFLAM, HBA2, OSMR, LOC100132249, PF4V1, WNT2B, LUM, GORAB, CCDC15, SLC13A4, AHSP,
STRN, HBM, ATG14, ACP5, LOC728024, TCL1A, FOXC1, FOXF2, SRGN, MS4A4A, ART4, SPTLC3, COL1A1, DNMT3A, CRX, HBZ, IGFBP1, CRKL, SMIM10, SLC7A5, CCL8, FABP4, SRSF4, RNASE1, MTURN,
SELE, ANP32BP1, GOLGA6L1, PLBD1, C2CD4B, EDNRA, TM4SF1, ADGRA2, MRC1, SLC22A1, VWF, LILRB5, HIGD1B, RCN3, ERBIN, PGM5, TEX14, ECSCR, PHC3, ID3, EGFL8, SLC10A2, TGFBR3, ZNF830, RUNX2,
CLDN5, SLC6A13, BMP5, PPP1R14A, REXO1L1P, HERPUD1, TGFBR2, PASD1, RTP2, EMP1, OLFML3, TEK, C16orf89, CXCL12, FGFR1OP2, NR2E3, SPDYE1, C1S, IFITM1, ST6GALNAC3, IL17B, ARHGAP6, CLLU1-AS1, GFI1B, FRAT2,
TAGAP, INSC, ASB9, CD34, CEP112, PTGDS, DIS3L2, KDM7A-DT, H3C13, ANXA13, RELN, DMRTC2, TBC1D10C, ARHGAP30, SLC26A2, TFE3, RELL1, GNG11, GIMAP8, PAMR1, CAVIN1, DUSP1, PROK1, ERMN, MYO1D,
ATP8B1, VAMP5, CD52, ESX1, LPAR1, PLAC8, GOLGA2P3Y, LOC145783, SCGN, PPBPP2, ASPN, KLRB1, ABCA9, TAF15, LSM6, UPF3B, VAMP8, COL3A1, PCDHGB5, BATF2, EPB41L4B, PIK3R5, SCIMP, OLFML1, IQCF6,
XIRP2, ROR2, LOC344593, AOC3, MPZL2, TRANK1, BPI, PMEL, RAB13, IBTK, LAMB1, RPS6, TOGARAM1, PTGFR, NHLRC3, CTSK, ZNF791, TEX38, S100A4, CYP4F12, ERICH4, CLEC14A, RBM18, GIGYF2, LOC220729,
CFH, IFITM2, PLEK2, WDFY1, GATA6, NFE2, PECAM1, FRG1BP, KIF1C, GOLGA6L9, LY75, NCF2, TM4SF18, LOXL2, IL18RAP, KPLCE, CLEC3B, SLC24A1, KLRD1, ZNF776, TMEM132C, CMKLR1, DSE, SYF2, ARHGAP29,
TLR4, SEPTIN7, LOC729305, KIFC2, CD248, ZSCAN5B, OPN1MW, GIMAP2, KIAA1210, NFKBIA, ASAP1-IT1, LAMC3, GAS2, OR1L4, ADGRL4, ICAM3, TMEM88, EGLN1, MX1, CARMN, ICAM1, CXCL8, FBXO48, TNN, CYSLTR1,
COPB2, FBN1, LPO, TUT7, BICC1, CCL2, PLGLB2, EDN1, DSP, LAMA2, PRND, LRRFIP1, MYRFL, F10, SNHG10, CCNT2, FLI1, PAPLN, ACER2, NPL, SLC4A1, ABCB1, CLEC2B, FCGRT, ABCA4,
SSH1, ABCG2, KCNE4, LOC442113, EGR2, SLC9A4, SLC39A8, LINC00926, LRRC19, HTRA3, AHSA2P, LOC100127886, TCEAL6, AGR2, SLC38A9, XAF1, SLC4A11, DAB2, GPR34, FLVCR2, FGR, APOL3, MED7, LEPR, COLEC12,
TRIM3, INSM2, BST2, VANGL1, SLC12A3, PLAC8L1, HBS1L, PTPRR, GUSBP1, MR1, ITIH5, YTHDC1, CYTH4, GGNBP2, COL12A1, COL14A1, CSF1R, FAM124B, GZMA, JUNB, LAD1, ANP32A-IT1, RWDD1, IGF2, ADAMTS10,
ALG5, TCEAL5, ADGRF5, SLC6A20, GLRX5, VEGFD, ZNF136, SIAH2, MYO1B, CETP, PLEKHG7, SLC38A4, GIMAP5, IL1R2, GNAT2, BANK1, EYA3, CASP5, SLC38A5, SIX1, BLVRB, ZNF607, ZEB1, GARIN2, ZNF705D,
CD14, CEMIP, LOC100133299, DSCR10, GUSBP3, TNFRSF14, MYOM1, ERLN, CRTAP, RPP38-DT, PCDHA9, TMEM236, MYL5, NID2, RETN, ASIP, FRMD6, HBG1, PGM5-AS1, LOC100131294, FBXO11, LMO2, SLC6A4, TGM2, H2BC21,
PHLDB2, MSX1, POLN, P2RX7, DCD, MGC27382, TDRD1, FNDC1, SFXN1, OTUD1, CDC42EP5, BMS1P1, WNK4, VWDE, PURB, C7, KCTD9P6, MSANTD4, CASP4, RAB3IP, IGSF11, CFHR3, BIRC2, NEXN, CD36,
SECTM1, LINC02381, LRRC37A17P, ST13P18, SLC5A12, C1orf54, NR1H3, MLKL, ST8SIA4, CAPS, TMEM176B, AAK1, TAMALIN, LIMS3, IRAG1, LOC441268, TMEM204, LINC02249, OAS1, TMEM87B, MXRA5, MRGPRF, AP1S2, NR6A1, ATP1B1,
DNAJC8, KERA, CD109, DYNC1LI2, ZNF536, ZNF665, ZNF490, TRIM21, MTUS1, METTL22, RABGEF1, FFAR4, CARD16, IL11RA, FXYD5, VPS37A, KDELR2, TPT1P4, PLD1, SLCO2B1, UACA, PRRX1, CHD2, MPEG1, CALHM5,
PRKDC, TSHZ1, TMEM37, NAIP, SNX3, CCDC152, PLS3, LOC283861, ST3GAL4, ZNF222, ZNF547, DBH, ANGPT2, UTP3, APLNR, FANK1, ZNF300P1, PLCL1, LY96, CNOT4, CCDC9B, HIC1, CRABP2, AGTR1, DKK2,
EPG5, IFITM4P, CMBL, ALDH1A2, ANP32B, C1QTNF9, PCBP1-AS1, MAP2K6, NCF1, DNAAF6, SLC38A11, RNF115, BCL2L2, ERCC6L2, LOC645769, SRPX, FUT7, IFIT2, DNASE1L3, SOX7, PNN, CD209, FAM20B, MYOF, RAPGEF3,
LAMC1, FOXL2, TSSK6, MOV10, SFTA1P, TNNI2, AFAP1L1, MROH1, TRIM64B, IHO1, SLC60A2, MMRN1, NETO2, TNFSF10, COIL, ZNF224, CKMT2, DOCK7, AGPAT4-IT1, MGP, CTSS, SNX11, ZNF804B, MSRB3, TMEM131L,
SIDT1, ID1, HIP1, IL32, CFI, EVA1B, GPR65, SSC5D, ALDH1A3, CAPSL, FKBP7, IRF1, LY6K, OSR1, PLGLB1, KRTAP22-1, PLA2G4A, ANP32CP, AIMP1, MCM9, ICAM2, LGALS8-AS1, HOATZ, FBXW4, SEPTIN7P2,
GJC3, HLA-E, P3H3, LOC653513, CD99P1, ZNF430, ARHGAP9, VPS26A, HBE1, UTP23, CCDC68, SLAIN1, FAM226A, CD93, PTBP3, CRIPTO, LINC01588, CCDC191, CTSC, NCF1C, COL6A2, ADCY4, F5, ANO1, SVIL,
CFAP44, BPGM, GNRHR, MYH2, ABCA6, ITIH4, STS, KLF4, TGFBI, PTGS2, LYL1, NUDT16, SCML1, RAI14, TMEM64, CISD2, PEAR1, APOL2, HHEX, C4A, IFITM3, ITGB7, MYOZ1, RIPOR2, APOA5,
HPX, PARGP1, LRRC17, SYNPO, FBXW4P1, HCAR1, OLAH, CAPN9, MYCT1, NPM1P39, AICDA, HERC2P4, ZIC3, GOLPH3, ST13P2, PHOX2B, CIMIP2B, ZNF577, ZNF678, SLC15A3, CPM, H3-5, SLAMF8, OR10A2, ODR4,
APOBR, IRF2, GIMAP1, MYLK, S100A11, EVA1A, ZFP36, VIPR1, N4BP2L2, SLC20A2, ENTPD1, LGALS9C, BMX, WFIKKN2, GIMAP6, OLFML2A, FLNB, CCR1, CD302, MGST2, RMND1, HSPA12B, RHOH, CHD7, PCDHGB6,
CEACAM1, TJP3, EFR3B, ISCU, ZNF366, MARCHF10, GUSBP2, ZNF254, STAT4, ERGIC2, SHE, SLC49A3, LOC493754, ISOC1, FBN2, SP8, RBM47, TP63, SPHK2, GIMAP4, USHBP1, TIAL1, TPTE2P6, IER2, ZBTB40,
OLFM4, NXF5, PDCD6, MS4A6E, VEGFC, FLJ20518, PIAS1, CLEC4A, LINC01560, AIF1, COL4A1, PSMC3IP, MBTD1, SOCS4, CFAP73, MFN2, CLPSL2, TPM2, ZNF880, GCNT2, PIP5K1B, SLU7, RAB2A, PDIA5, SEC61A1,
COL6A5, TREM1, LYG2, RUSF1, ARHGAP11A, RNF144B, RAD1, ECM2, FAM74A4, APOBEC2, ZRSR2, RASL12, ST13P1, TBC1D8B, NAG18, SIGLEC1, CMTM7, GADD45B, UBL4B, LOC100288860, CARD17P, CEBPZ, LRRC25, PCDHGA8, RBM39,
RNASE6, SNAP23, PARP12, LOC100506282, LPP, RERGL, RAB30, FBLN5, METTL14, COL4A2, KCNK6, FBXW11, WWTR1, MDM4, MSR1, VPS29, TBX15, CENPL, PHEX, MIR155HG, GGT5, MRO, LINC00475, A2M, PXDN,
ANGPTL7, ST8SIA5, IGFBP5, ERO1B, MPLKIP, SUGT1, KRTAP19-2, PCDH18, HEY2, TMX3, CPAP, LINC01249, CIMIP1, KLRF1, GLUL, SHROOM1, DISP1, GPX7, NUPR1, CPN1, CBR4, ATF3, ABCA12, C19orf38, VCPIP1,
MTF2, TAF9B, B4GALNT2, BET1, PLAC9, QRFPR, LSM1, SMC3, ST6GALNAC2, SMARCC2, TRIM4, CLHC1, KRTAP5-6, ANXA3, SPEF2, USP47, RIC1, HCLS1, SCARA5, MITD1, NAA35, NKD1, CSF2RA, FBXO40, PRCP,
GIP, CPD, CAV3, EMILIN2, CD70, FYB2, PPIC, ARHGEF15, DDX5, ZNF669, LSM3, GRPEL2, WRN, TNFRSF11A, PHKG1, AK7, CEP63, ZNF75A, EBLN2, FOXD2, ITGA11, NIBAN1, NFKBIZ, LAYN, CA1,
ZBTB8B, IFT54, BMP2, NCCRP1, PTGS1, LOC441454, C16orf96, MGC24103, FOXP4, ZNF583, PCDH11X, MPP1, SULT1B1, EPB41, C6, TRAF5, HRH4, FGD3, ATP5MC2, DRG1, USF2, NFAM1, COX7B2, CCNL1, TIE1,
TANK, GRIK2, USP33, LAMTOR5, ANGPTL4, UBE2D3, HIF3A, ZNF627, MMP14, TP53INP2, YY1, ATL2, ZNF728, HACD4, MYLK2, RNF180, LRRC70, DCAF13, COL2A1, ARRDC4, OBI1, POSTN, ZNF337, MOB2, POLR3B,
FOXR2, H4C8, IL3RA, ADGRG6, MRPL45P2, CRYBG1, THOC2, OTUD6A, RBM8A, CTAGE1, SLC37A3, OTULIN, RO60, PAIP2, OR2H2, TAF1A, XAGE3, SMG8, SELENOP, MOB3A, VNN2, TEX9, ESYT1, TMEM176A, GATAD1,
PPIG, SREK1, TYROBP, DMRT3, NLRP11, ZNF141, ALOX5AP, KCNJ5-AS1, SPTY2D1, FAM162B, FDX1, NLK, ARX, EYA1, EIF3A, CETN3, UNC50, SLC7A11, ZNF223, FLJ44635, C1QTNF3, EIF5B, NMI, PHYKPL, UFSP2,
ARHGAP24, HIBADH, PAPOLA, GPNMB, ARMH4, LOC90834, SEC61G, GPR18, BNC1, TDRP, IFI27, OR5M9, SCUBE2, EPAS1, COL5A1, WFDC11, ANGPTL8, BMP6, TMEM45A, SPAG6, NKTR, NKAIN3, IL6R, INIP, ZNF343,
S100Z, HLA-B, TICAM2, TLR2, BOD1, ZNF658, C1QTNF9B, TXNDC15, SERPINB1, ROBO4, CWC27, HSP90B1, SPCS3, MECOM, NXPH2, AFF4, C1orf141, DNAJA1, P2RY14, BCL6B, GALP, SPX, ZBTB16, TCN2, DLX1,
SQOR, MTCP1, MAN1A1, APPBP2, FRZB, LOC100132356, CCDC121, ZNF746, GPBAR1, ADAMTS1, TMC6, PDCD7, FAM106A, MTERF3, CYBB, HPGD, DCAF13P3, CRIPTO3, HPGDS, PDCD5, ZNF823, SCARNA17, RAB3GAP1, BLNK, VPS4B,
ZNF790, MNDA, LINC00619, CNTN5, LOC389033, PLCG2, TEX15, LSM8, DCN, VWA2, CASP1, CNPY2, CLEC9A, MBIP, INSYN2B, C3AR1, PTCH1, NFYB, ZNF675, DNAJC30, LOC441728, HMGN5, MIA2, CALML6, HAUS6,
RNF20, RER1, ARHGAP11B, METTL8, TRAF3IP3, PARP11, LIPN, ACP1, LST1, PPP1R36, ZNF235, MBTPS2, SLC2A1, RBM26, ENPP2, PABIR3, ZFYVE16, RNGTT, CD48, TRIM34, ANXA1, KIN, AQP3, ANXA8, PXDNL,
SNTB2, TSPAN32, GMFG, NGFR, TCP11L2, NOG, FGF1, MRE11, UNC5B, PLEKHF1, EPB41L5, ZNF765, TRIM38, WWP1, PLEKHG3, PIDD1, CCDC198, SLC6A19, GAD1, MAP2K3, BAZ2A, SLC6A1, ZNF668, CAV1, REPS2,
WSB1, HOXD3, SLTM, ZNHIT6, CCDC88A, PI4KAP2, TIPE2, FOLR2, MAGI2, KANK4, KCNJ2-AS1, LOC100130938, MAP4, ANP32D, ANP32AP1, SPARC, ESYT2, ATP6AP1L, UBA7, FOXF1, AGPAT3, MTSS1, DORIP1, ANXA4, DDX19B,
MED13L, COX20, SCLT1, TAF4B, FAM225B, KLF11, NEBL, ALPL, CFAP210, LOC100132240, CIMAP1B, STMP1, PRKCH, LINC00977, SELENBP1, CRIP1, KIF24, CPLX4, ITGA4, HOXB3, HLA-G, ZNF644, RASA2, RIN2, SCML2,
LOC642929, FEZF1, FCGR3A, RBPMS, SYT15, PKP1, GPX8, ZNF140, PLCG1, EPHB4, NSUN4, CHST11, OR10G8, MEOX2, MBD2, DRAM1, FAM222A, KRR1, ZNF733P, ZNF225, TPM1, XK, ADAP2, NFAT5, TBX18,
IGFBP4, IMMP1L, CXCR4, RAB38, FAM76B, PSMD4, SLC7A5P2, ITPRID1, TVP23C, PARP14, ANKRD13A, FAP, ATP6V1G1, MRGPRX4, MS4A15, CLEC11A, SOD3, TNFSF15, CD19, KMT2C, LINC01116, ABCA1, SUPT4H1, CD53, FKBP11,
TMEM87A, AHNAK, COX4I1, GBP3, ECE1, CHCHD7, FLJ45513, COPZ2, TFAP2B, MTHFR, HLA-DMB, COL6A6, RNF149, EBF3, CLEC2D, CRACR2B, BCAR3, CD69, ILDR1, LOC100288367, ZNF571, IL15RA, TLX2, ZNF626, ERAP2,
TPBG, SLFN5, CLIC4, FAM47A, BAG5, ESAM, SLC12A4, METTL18, RBMS1, ARHGEF5, TLR7, DNAI3, ZNF117, ZNF281, NDNF, PANK2, PXDC1

Low expression (206):
HIVEP3, HSDL2-AS1, GPR37L1, KRTAP10-12, GH2, CHMP1A, P2RY10, LCN1, RGR, VPREB3, TMEM63B, LOC100129291, SHISA7, ALDH3B2, CALM2, BCORL1, TMEM277P, CACNG5, LOC100130093, BAAT, HSPC081, OR8H1, MYO15B, CYP7A1, RGS13,
FAM90A12, PARD6G-AS1, SPDYE2, SLC6A17, CLUH, PRKN, B3GNT6, SCN5A, MAJIN, OPN4, RRH, OR8D2, KAAG1, LBX2-AS1, KRT35, STX19, PLA2G10, TAS2R40, RUNX1-IT1, TCTN2, ABCC11, GRIN2D, BNIP3, CRYGN, LINC01126,
ALOXE3, DEFB130A, AVPR2, CELA3A, CHAC1, LINGO4, FGFRL1, SAE1, EOLA1-DT, LINC00482, TBX10, SLC22A20P, MYADML, LOC284412, KRTAP13-4, FAM201A, CFHR4, UCN3, HYAL1, KRT76, CFAP119, GAS8-AS1, KRTAP11-1, OR8H3, HOXC11,
ANKRD52, TRIM46, PCSK4, SYP, FAM157A, DCT, OR51S1, MARK2, OR8A1, GLYATL1P4, TUT1, PIRT, NR5A1, PROSER3, CLDN16, GPR35, EPS8L3, CSHL1, MATN1, AANAT, FHIP1A, SEMA4G, CCL15, LCE3D, ODF1,
GJA10, OXT, LCK, FAM90A1, NMRAL1, ARMH1, LINC01002, KRTAP3-2, KLK6, NLRP9, TMEM61, PKLR, DUOXA2, OR5V1, PIERCE2, CDIN1, ANKRD30BL, WFDC5, VPS41, KLHL29, EGR3, GUCA2A, LRRC10, ZNF358, KRTAP4-4,
ZNF324B, ADGRF3, RHOXF1, SMCO2, UMODL1, LMNTD2, PIK3R6, MINK1, SLC18A1, PROX2, OR2M7, CHAT, ABCA2, SOX14, MIXL1, AZU1, CRLF2, SLC19A2, SERPINF2, OR2T27, DLGAP2, GJB3, CAPN13, NOL6, CIMIP2A,
SIRPG, HSH2D, TRIB1, ADAMTS2, TAS2R60, REG3G, SSU72L6, VENTX, ALOX15B, GRAP2, TFF1, OR51M1, UNC13D, GML, SPATA32, OCRL, MCHR2, OR4K2, TMEM151A, LINC00652, SERPINA6, WFS1, SLC16A11, OR4A15, SPINDOC,
GRINA, TMEM191B, RHBDL1, RSPH6A, LOC646513, PPID, IRX4, SOFU1, WDR93, ITGB8, CHCHD1, LOC729680, OR2T33, OPRL1, LBX2, BRAF, C1orf220, SNAPC2, CHIA, CDPF1, SLC36A2, OR5H1, REG3A, MLLT1, GBA3,
RHEX, OR1N1, LINC02877, TEKT4P2, RGS14, DND1P2

Set: SG in caudal entorhinal cortex
